Compounds and their targets, Probes & Drugs
Organism: Homo sapiens
Each line gives the genes, then the name.

SRC (covalent; biochemical pActivity 6.07); FYN (biochemical pActivity 6.62) -> PD168848
SRC (covalent; biochemical pActivity 6.32); FYN (biochemical pActivity 5.8) -> PD168849
SRC (covalent; biochemical pActivity 6.41); FYN (biochemical pActivity 6.12); VCP (covalent; biochemical pActivity 5.0; cellular pActivity 4.75) -> PD168846
SRC (covalent; biochemical pActivity 6.53); FYN (biochemical pActivity 7.47) -> PD168845
SRC (covalent; biochemical pActivity 6.65) -> PD135511
SRC (covalent; biochemical pActivity 6.92) -> PD135507
SRC (covalent; biochemical pActivity 7.1) -> PD135519
SRC (covalent; biochemical pActivity 7.28); EGFR (covalent; biochemical pActivity 5.69; cellular pActivity 5.69) -> PD082929
SRC (covalent; biochemical pActivity 7.48) -> PD135510
SRC (covalent; biochemical pActivity 7.66) -> PD135517
SRC (covalent; biochemical pActivity 7.85) -> PD135523
SRC (covalent; biochemical pActivity 8.05) -> PD135525
SRC (covalent; biochemical pActivity 8.1) -> PD135509
SRC (covalent; biochemical pActivity 8.1) -> PD135524
SRC (covalent; biochemical pActivity 8.15) -> PD135508
SRC (covalent; biochemical pActivity 8.22); YES1 (biochemical pActivity 8.26); FGFR1 (biochemical pActivity 5.98) -> PD135527
SRC (covalent; biochemical pActivity 8.3) -> PD135516
SRC (covalent; biochemical pActivity 8.4) -> PD135512
SRC (covalent; biochemical pActivity 8.52); FGFR1 (biochemical pActivity 6.43) -> PD135528
SRC (covalent; biochemical pActivity 9.0); EGFR (covalent; biochemical pActivity 7.76; cellular pActivity 8.15) -> PD136091
SRC (inhibitor) -> PD004658
SRC (inhibitor) -> RU78191
SRC (inhibitor) -> OXALIC ACID
SRC (inhibitor) -> ISO24
SRC (inhibitor) -> RU79073
SRC (inhibitor) -> Phenylphosphate
SRC (inhibitor) -> DPI59
SRC (inhibitor) -> RU79072
SRC (inhibitor) -> RU78783
SRC (inhibitor) -> RU79256
SRC (inhibitor) -> N6-Benzyl Adenosine-5'-Diphosphate
SRC (inhibitor) -> AP-22408
SRC (inhibitor; biochemical pActivity 4.17; cellular pActivity 7.22) -> KX-2361
SRC (inhibitor; biochemical pActivity 5.05) -> PARATOULENE PHOSPHATE
SRC (inhibitor; biochemical pActivity 5.7) -> RU83876
SRC (inhibitor; biochemical pActivity 6.35) -> RU85053
SRC (inhibitor; biochemical pActivity 6.36) -> RU85493
SRC (inhibitor; biochemical pActivity 6.89; cellular pActivity 6.89); ABL1 (biochemical pActivity 6.92; cellular pActivity 6.92) -> SI306
SRC (inhibitor; biochemical pActivity 6.92) -> RU82197
SRC (inhibitor; biochemical pActivity 8.0) -> RU90395
